# immunodeficiency 84

Organism: Caenorhabditis elegans
Source: Alliance of Genome Resources disease annotations
Evidence codes: IEA electronic annotation

A primary immunodeficiency disease that is characterized by recurrent sinopulmonary infections from childhood associated with low levels of B cells and impaired early B-cell development and that has material basis in heterozygous mutation in the IKZF3 gene on chromosome 17q12-q21.

Associated genes (1):
- ztf-16 (Zinc finger protein ztf-16): implicated via orthology, IEA based on IKZF3 (Hsa)

Identifier: DOID:0061054
Synonyms: IMD84
Parent terms: is a autosomal dominant disease; is a primary immunodeficiency disease
